GO term: pexophagy
Species: Sus scrofa
Database: Gene Ontology annotations
Description: The selective autophagy process in which a peroxisome is degraded by macroautophagy.
Identifier: GO:0000425
Synonyms: macropexophagy
Parent terms: is a macroautophagy; is a autophagy of peroxisome
Aspect: biological process
Evidence codes: IBA biological aspect of ancestor; IEA electronic annotation; ISS sequence or structural similarity

Genes annotated directly (4):
- ACBD5 (acyl-CoA binding domain containing 5): involved in, IEA
- SQSTM1 (sequestosome 1): involved in, IEA
- PJVK (pejvakin): involved in, IEA
- ATM (ATM serine/threonine kinase): involved in, IEA; ISS

Genes annotated directly: involved in, IBA (7):
- ATG2A (autophagy related 2A)
- ATG2B (autophagy related 2B)
- PIK3C3 (phosphatidylinositol 3-kinase catalytic subunit type 3)
- PIK3R4 (phosphoinositide-3-kinase regulatory subunit 4)
- RB1CC1 (RB1 inducible coiled-coil 1)
- WDR45 (WD repeat domain 45)
- WIPI1 (WD repeat domain, phosphoinositide interacting 1)
